Organism: Mus musculus
Source: Mouse Genome Informatics, Mammalian Phenotype annotations of single-gene genotypes

Genes whose perturbation gives this phenotype (67):
- Ctnna1 (catenin alpha 1): Ctnna1<Tvrm5>/Ctnna1<Tvrm5> PMID:26691986
- Pcare (photoreceptor cilium actin regulator): Pcare<tm1Kpal>/Pcare<tm1Kpal> PMID:25616964
- Cx3cr1 (C-X3-C motif chemokine receptor 1): Cx3cr1<tm1Litt>/Cx3cr1<tm1Litt> PMID:29669747
- Irf3 (interferon regulatory factor 3): Irf3<tm1Ttg>/Irf3<tm1Ttg> PMID:31281243
- Adam9 (ADAM metallopeptidase domain 9): Adam9<tm1Bbl>/Adam9<tm1Bbl> PMID:19409519
- Impg2 (interphotoreceptor matrix proteoglycan 2): Impg2<em1Xjz>/Impg2<em1Xjz> PMID:32242237
- Cep250 (centrosomal protein 250): Cep250<tm1Jzb>/Cep250<tm1Jzb> PMID:30998843
- Cwc27 (CWC27 spliceosome-associated protein): Cwc27<em1Bay>/Cwc27<em1Bay> PMID:28285769
- Rs1 (retinoschisis (X-linked, juvenile) 1 (human)): Rs1<tm1Sie>/Y PMID:17652759; Rs1<tm1.1Rom>/Y PMID:31174210; Rs1<tm2.1Rom>/Y PMID:31174210; 1 more
- Eml1 (echinoderm microtubule associated protein like 1): Eml1<tvrm360>/Eml1<tvrm360> PMID:32221352
- Clcc1 (chloride channel CLIC-like 1): Clcc1<tm1b(KOMP)Mbp>/Clcc1<+> PMID:30157172
- Hsp90aa1 (heat shock protein 90, alpha (cytosolic), class A member 1): Hsp90aa1<Tg(Tyr)2396BOve>/Hsp90aa1<Tg(Tyr)2396BOve> PMID:31408169
- Fscn2 (fascin actin-bundling protein 2): Fscn2<em1Fhan>/Fscn2<em1Fhan> PMID:30082328
- Pcdh15 (protocadherin 15): Pcdh15<av-5J>/Pcdh15<av-5J> PMID:16799054
- Gt(ROSA)26Sor (gene trap ROSA 26, Philippe Soriano): Gt(ROSA)26Sor<tm1.1(CAG-ATP1A3*D591V,-EGFP)Bcgen>/Gt(ROSA)26Sor<+> PMID:32440726
- Cacna1f (calcium channel, voltage-dependent, alpha 1F subunit): Cacna1f<tm1.1Sdie>/Y PMID:24466230; Cacna1f<tm1.1Sdie>/Cacna1f<tm1.1Sdie> PMID:24466230; Cacna1f<tm1.2Sdie>/Cacna1f<tm1.2Sdie> PMID:24466230; 3 more
- Lztfl1 (leucine zipper transcription factor-like 1): Lztfl1<tm1e(KOMP)Wtsi>/Lztfl1<tm1e(KOMP)Wtsi> PMID:26216965
- mt-Nd6 (NADH dehydrogenase 6, mitochondrial): mt-Nd6<m3Dwa> PMID:23129651
- Sirt6 (sirtuin 6): Sirt6<tm1Fwa>/Sirt6<tm1Fwa> PMID:28448551
- Fam151b (family with sequence similarity 151, member B): Fam151b<tm1b(EUCOMM)Hmgu>/Fam151b<tm1b(EUCOMM)Hmgu> PMID:31949211
- Crx (cone-rod homeobox): Crx<tm1.1Smgc>/Crx<+> PMID:24516401; Crx<em1Smgc>/Crx<+> PMID:37963072
- Prph2 (peripherin 2): Prph2<tm1.1Itl>/Prph2<+> PMID:25001182; Prph2<tm1.1Itl>/Prph2<tm1.1Itl> PMID:25001182; Prph2<Rd2>/Prph2<+> PMID:25001182; 4 more
- Fmr1 (fragile X messenger ribonucleoprotein 1): Fmr1<tm1Cgr>/Y PMID:25153086
- Adrb2 (adrenergic receptor, beta 2): Adrb2<tm1Bkk>/Adrb2<tm1Bkk> PMID:23894672
- Arl2bp (ADP-ribosylation factor-like 2 binding protein): Arl2bp<em1Visu>/Arl2bp<em1Visu> PMID:29718757
- Ptpn6 (protein tyrosine phosphatase, non-receptor type 6): Ptpn6<me-v>/Ptpn6<me-v> PMID:16505059
- Myo7a (myosin VIIA): Myo7a<tm1b(EUCOMM)Wtsi>/Myo7a<tm1b(EUCOMM)Wtsi> PMID:31824252; Myo7a<tm1b(EUCOMM)Wtsi>/Myo7a<+> PMID:31824252
- Rtbdn (retbindin): Rtbdn<tm1.1Itl>/Rtbdn<tm1.1Itl> PMID:29079576; Rtbdn<tm1.1Itl>/Rtbdn<+> PMID:29079576
- Hkdc1 (hexokinase domain containing 1): Hkdc1<em1Xjz>/Hkdc1<em1Xjz> PMID:30085091; Hkdc1<em2Xjz>/Hkdc1<em2Xjz> PMID:30085091; Hkdc1<em1Xjz>/Hkdc1<em2Xjz> PMID:30085091
- Mtnr1a (melatonin receptor 1A): Mtnr1a<tm1Rep>/Mtnr1a<tm1Rep> PMID:19706469
- Reep6 (receptor accessory protein 6): Reep6<em2Ruch>/Reep6<em2Ruch> PMID:28475715; Reep6<em1Ruch>/Reep6<em1Ruch> PMID:27889058
- Cfh (complement component factor h): Cfh<tm1Mbo>/Cfh<tm1Mbo> PMID:17921253
- Kl (klotho): Kl<kl>/Kl<kl> PMID:24045987
- Tubgcp4 (tubulin, gamma complex component 4): Tubgcp4<tm1Rzh>/Tubgcp4<+> PMID:31209365
- Lrp5 (low density lipoprotein receptor-related protein 5): Lrp5<tvrm111B>/Lrp5<tvrm111B> PMID:28356706
- Cnga3 (cyclic nucleotide gated channel alpha 3): Cnga3<cpfl5>/Cnga3<cpfl5> PMID:34360834
- Rab28 (RAB28, member RAS oncogene family): Rab28<tm1d(EUCOMM)Hmgu>/Rab28<tm1d(EUCOMM)Hmgu> PMID:30228185; Rab28<tm1d(EUCOMM)Wtsi>/Rab28<tm1d(EUCOMM)Wtsi> PMID:30228185
- Mef2d (myocyte enhancer factor 2D): Mef2d<tm1.2Tfur>/Mef2d<tm1.2Tfur> PMID:25757744
- Rpgr (retinitis pigmentosa GTPase regulator): Rpgr<Rd9>/Rpgr<Rd9> PMID:22563472; Rpgr<Rd9>/Y PMID:22563472
- Asrgl1 (asparaginase like 1): Asrgl1<em1Xjz>/Asrgl1<em1Xjz> PMID:35118070
- Rpgrip1 (retinitis pigmentosa GTPase regulator interacting protein 1): Rpgrip1<tvrm111>/Rpgrip1<tvrm111> PMID:28859131
- Grn (granulin): Grn<tm1.1Far>/Grn<tm1.1Far> PMID:25155018
- Sod1 (superoxide dismutase 1, soluble): Sod1<tm1Leb>/Sod1<tm1Leb> PMID:18372426
- Rho (rhodopsin): Rho<tm1.1Eye>/Rho<+> PMID:22252712
- Ttll5 (tubulin tyrosine ligase-like family, member 5): Ttll5<tm1.1N>/Ttll5<tm1.1N> PMID:27162334
- Mfrp (membrane frizzled-related protein): Mfrp<rd6-2J>/Mfrp<rd6-2J>
- Rbp4 (retinol binding protein 4, plasma): Rbp4<tm2Zhel>/Rbp4<tm2Zhel> PMID:26974396
- Fam161a (family with sequence similarity 161, member A): Fam161a<Gt(462E7)Cmhd>/Fam161a<Gt(462E7)Cmhd> PMID:24833722
- Nmnat1 (nicotinamide nucleotide adenylyltransferase 1): Nmnat1<tvrm113>/Nmnat1<tvrm113> PMID:27207593; Nmnat1<imh>/Nmnat1<imh> PMID:27207593; Nmnat1<tm1Ruch>/Nmnat1<tm1d(EUCOMM)Wtsi> PMID:29674119
- Slc38a8 (solute carrier family 38, member 8): Slc38a8<em1Lmon>/Slc38a8<em1Lmon> PMID:37862028
- Agpat3 (1-acylglycerol-3-phosphate O-acyltransferase 3): Agpat3<tm1a(EUCOMM)Wtsi>/Agpat3<tm1a(EUCOMM)Wtsi> PMID:28578316
- Mir183 (microRNA 183): Mir183<em1Jzb>/Mir183<em1Jzb> PMID:32176259
- Cfap418 (cilia and flagella associated protein 418): Cfap418<em1Jyang>/Cfap418<em1Jyang> PMID:29440555; Cfap418<em2Jyang>/Cfap418<em2Jyang> PMID:29440555; Cfap418<em3Jyang>/Cfap418<em3Jyang> PMID:29440555
- Rp2 (retinitis pigmentosa 2 homolog): Rp2<tm1.2Asw>/Rp2<tm1.2Asw> PMID:23745007; Rp2<tm1.2Asw>/Y PMID:23745007; Rp2<Gt(EUCJ0183f04)Hmgu>/Y PMID:25422369; 1 more
- Rpe65 (retinal pigment epithelium 65): Rpe65<rd12-2J>/Rpe65<rd12-2J>
- Tyr (tyrosinase): Tyr<c-2J>/Tyr<c-2J> PMID:15161869
- Sdccag8 (serologically defined colon cancer antigen 8): Sdccag8<em1Lji>/Sdccag8<em1Lji> PMID:35503560; Sdccag8<em2Lji>/Sdccag8<em2Lji> PMID:35503560
- Prom1 (prominin 1): Prom1<rd19>/Prom1<rd19>
- C3ar1 (complement component 3a receptor 1): C3ar1<tm1Cge>/C3ar1<tm1Cge> PMID:23074214
- Rp1 (retinitis pigmentosa 1 (human)): Rp1<m1Jdun>/Rp1<m1Jdun> PMID:25088982
- Cep78 (centrosomal protein 78): Cep78<em2Gpt>/Cep78<em2Gpt> PMID:36206347; Cep78<em1Xjg>/Cep78<em1Xjg> PMID:36756949
- Epor (erythropoietin receptor): Epor<tm1.2Jtp>/Epor<tm1.2Jtp> PMID:32093902
- Samd7 (sterile alpha motif domain containing 7): Samd7<tm1Tfur>/Samd7<tm1Tfur> PMID:28900001
- Enkd1 (enkurin domain containing 1): Enkd1<em1Jzho>/Enkd1<em1Jzho> PMID:35301795
- Slc4a5 (solute carrier family 4, sodium bicarbonate cotransporter, member 5): Slc4a5<tvrm77>/Slc4a5<tvrm77> PMID:35216333
- Gnat2 (G protein subunit alpha transducin 2): Gnat2<m1Erica>/Gnat2<m1Erica> PMID:23580486
- Cyp4v3 (cytochrome P450, family 4, subfamily v, polypeptide 3): Cyp4v3<em1Xsu>/Cyp4v3<em1Xsu> PMID:35230417

Phenotype: decreased a-wave amplitude
reduction in the size (height or maximum displacement) of the a-wave as measured in the electroretinogram
Identifier: MP:0012143
Synonyms: attenuated a wave amplitude; reduced a wave amplitude
Parent terms: is a abnormal a-wave amplitude
